Organism: Mus musculus
Source: Gene Ontology annotations
Aspect: biological process
Evidence codes: IEA electronic annotation; ISO sequence orthology; ISS sequence or structural similarity

Genes annotated directly (2):
- P2ry6 (pyrimidinergic receptor P2Y, G-protein coupled, 6): involved in, IEA; ISO
- P2ry1 (purinergic receptor P2Y, G-protein coupled 1): involved in, ISS; IEA; ISO

Further genes annotated to more specific terms (11):
Cacna1s Casq2 Gstm7 Ryr1 Ryr2 Ryr3 Selenon Slc8a1 Tmem38a Tmem38b Trpa1

GO term: cellular response to purine-containing compound
Any process that results in a change in state or activity of a cell (in terms of movement, secretion, enzyme production, gene expression, etc.) as a result of a purine-containing compound stimulus.
Identifier: GO:0071415
Parent terms: is a response to purine-containing compound
Child terms with annotated genes: cellular response to caffeine (11)
